microRNA set: ESC Pluripotency Pathways
Species: Mus musculus
Database: miEAA, miRPathDB WikiPathways mature

microRNAs (17):
mmu-miR-20a-5p, mmu-miR-24-2-5p, mmu-miR-19a-3p, mmu-miR-143-5p, mmu-miR-27a-3p, mmu-miR-29b-1-5p, mmu-miR-155-5p, mmu-miR-203-5p, mmu-miR-183-5p, mmu-miR-126a-3p, mmu-miR-21a-5p, mmu-miR-877-3p, mmu-miR-154-5p, mmu-miR-370-3p, mmu-miR-106b-5p, mmu-miR-23a-5p, mmu-miR-27b-3p
